GO term: positive regulation of macropinocytosis
Species: Gallus gallus
Database: Gene Ontology annotations
Description: Any process that activates or increases the frequency, rate or extent of macropinocytosis.
Identifier: GO:1905303
Synonyms: up regulation of macropinocytosis; up-regulation of macropinocytosis; upregulation of macropinocytosis
Parent terms: is a positive regulation of pinocytosis; is a regulation of macropinocytosis
Regulates: positively regulates macropinocytosis
Aspect: biological process
Evidence codes: IEA electronic annotation

Genes annotated directly (1):
- APPL2 (adaptor protein, phosphotyrosine interacting with PH domain and leucine zipper 2): involved in, IEA
